Organism: Homo sapiens
Source: miEAA, GO Annotations indirect mature

microRNAs (78):
- hsa-miR-3689b-3p
- hsa-miR-6745
- hsa-miR-5003-3p
- hsa-miR-149-3p
- hsa-miR-6784-3p
- hsa-miR-93-5p
- hsa-miR-6790-3p
- hsa-miR-744-5p
- hsa-miR-6891-5p
- hsa-miR-5194
- hsa-miR-30b-3p
- hsa-miR-149-5p
- hsa-miR-6514-3p
- hsa-miR-6513-5p
- hsa-miR-1273h-5p
- hsa-miR-6785-5p
- hsa-miR-429
- hsa-miR-30c-2-3p
- hsa-miR-3689a-3p
- hsa-miR-6799-5p
- hsa-miR-3200-3p
- hsa-miR-214-5p
- hsa-miR-320d
- hsa-miR-3622a-3p
- hsa-let-7c-5p
- hsa-miR-6788-5p
- hsa-miR-320a-3p
- hsa-miR-4521
- hsa-miR-8084
- hsa-miR-6821-3p
- hsa-let-7b-5p
- hsa-miR-4429
- hsa-miR-3122
- hsa-miR-6881-5p
- hsa-miR-3689c
- hsa-miR-4728-5p
- hsa-miR-3162-3p
- hsa-miR-7106-5p
- hsa-miR-3913-5p
- hsa-miR-339-3p
- hsa-miR-615-5p
- hsa-miR-1224-3p
- hsa-miR-320c
- hsa-miR-6883-5p
- hsa-miR-3173-3p
- hsa-miR-363-5p
- hsa-miR-4662a-5p
- hsa-miR-6738-5p
- hsa-miR-100-5p
- hsa-miR-383-3p
- hsa-let-7a-5p
- hsa-miR-150-5p
- hsa-miR-200c-3p
- hsa-miR-887-5p
- hsa-miR-877-5p
- hsa-miR-4707-5p
- hsa-miR-9-3p
- hsa-miR-4728-3p
- hsa-miR-4779
- hsa-miR-4485-5p
- hsa-miR-6078
- hsa-miR-4428
- hsa-miR-450a-1-3p
- hsa-miR-6811-3p
- hsa-miR-30c-1-3p
- hsa-miR-6862-3p
- hsa-miR-200b-3p
- hsa-miR-1914-3p
- hsa-miR-3165
- hsa-miR-6780a-5p
- hsa-miR-5587-3p
- hsa-miR-6763-3p
- hsa-miR-320b
- hsa-miR-125b-5p
- hsa-miR-663b
- hsa-miR-6779-5p
- hsa-miR-6802-3p
- hsa-miR-1915-5p

microRNA set: positive regulation of glycogen (starch) synthase activity (GO:2000467)
